White fat cell differentiation
Mus musculus, miEAA, miRPathDB WikiPathways mature

microRNAs (11):
- mmu-miR-10a-3p
- mmu-miR-135a-2-3p
- mmu-miR-145a-5p
- mmu-miR-155-5p
- mmu-miR-181c-3p
- mmu-miR-27a-3p
- mmu-miR-27a-5p
- mmu-miR-5130
- mmu-miR-653-5p
- mmu-miR-7a-5p
- mmu-miR-96-3p
